Organism: Homo sapiens
Source: ChEA3 tissue library, lymphatic
Content: genes co-expressed with the factor in samples of this tissue

Co-expressed genes (300):
VPS26BP1, USP17L6P, LSM3P4, AC105342.1, HNRNPA1P50, MTND6P9, RP1-273P12.1, AC104634.3, OR10G1P, RARRES2P8, SPDYE13, RP11-583F24.5, RP11-366M4.14, KRTAP10-9, OR13C3, CTD-2144E22.11, RP11-775L16.1, OR7E97P, RP11-25L5.2, RPL7P28, SNURFL, CTD-3222D19.2, OR9K1P, RP11-57C19.6, RP11-107F6.4,
OR7E33P, RBMS2P1, OR8J3, DRD5P1, AC007322.7, RP11-457D20.1, AC016907.2, AC072052.7, GS1-388B5.5, CTAG1A, CTD-2110K23.1, RP11-702C7.1, PTCD2P2, OR10J9P, DUX4L10, DUX4L15, DUX4L11, DUX4L14, RPL23AP23, CTC-422A18.1, AC066692.3, SLC9B1P3, ACTL7A, MTCO3P20, RP11-317F20.2,
AC002069.6, GNL2P1, KRTAP10-7, GMFBP1, CTD-2210A23.1, SOCS5P3, DGKZP1, RP11-801G16.2, RP11-678G14.5, CASKP1, OR13C4, ZNF736P10Y, RP4-738P15.4, RP11-456P18.2, CTB-88F18.4, RP11-324H7.1, RP11-433O3.1, PHB1P20, RP11-731C17.1, RBMXP2, RPL23AP22, ZBTB8OSP1, FABP7P2, OR5BH1P, RP11-338L22.3,
OR11K1P, VN1R108P, RP11-51L5.2, AC079199.2, CNTF, MTND4P21, RP11-697H9.5, Z95114.7, CH17-124M20.1, RP11-30K9.7, RP11-232L2.1, RP1-152L7.9, DUX4L12, OR7E93P, IGKV6D-41, CAP2P1, RPL39P31, KRT18P61, PSMD10P3, RP11-649E7.8, REC114, GNAI2P1, ACTG1P3, PPP1R26P4, RPS26P21,
HSD3BP2, AC007908.1, PSMA3P1, DYDC1, RPL31P52, CDY2A, CLEC2A, GP6, RP11-307O1.1, CCDC185, RPL7AP15, MTATP6P27, CTD-2651C21.3, USP17L7, CH17-64J14.6, RPL29P30, OR5AM1P, OR5B1P, RP11-350O14.18, RPL23AP28, RP11-162A12.3, NDUFA5P2, RP11-271C24.3, SPATA31H1, AC004893.10,
RP11-330C7.3, CDC37P1, RP11-49P4.7, CTD-3066C23.1, ARF4P1, RP11-74D7.1, CTD-2345M20.2, RBP3, RP11-5A11.2, RPL21P103, AL022345.7, TRGVB, RP11-413E1.2, OR7A10, RP11-477J21.2, RP11-438N5.2, AC016142.1, AC104981.1, AL133335.1, TATDN2P3, RPL23AP91, OR7E24, DND1, AC092642.1, FAM124A,
RP11-299J3.6, AC080002.1, IGHV1OR16-3, AC073551.1, ESRRAP1, CHCHD4P2, TPTE2P4, RP11-96A1.4, CENPIP1, UBE2V2P1, RP13-1056D16.2, CTB-60B18.23, RP11-541E12.1, OR7E55P, WASF1P1, RP11-350E12.6, AC019084.7, RP11-1072C15.1, NF1P8, AC090804.1, RP11-571F15.2, TRIM43CP, DPY19L2P5, RP4-654H19.2, TLDC2,
RP11-330C7.4, KCTD9P4, RP11-325E14.5, RP11-397E7.1, MTCO1P4, RP11-193H5.7, C4orf17, RP11-346J10.3, MSANTD1, RP11-136I13.2, EEF1DP6, MTCYBP14, DDX11L8, LRTM1, RP13-15M17.1, RPS20P4, BARHL2, RP11-459A10.1, MAGOH3P, RP11-173A8.2, RPL5P13, RP11-460I13.6, AL133244.1, ZNF688, CDCP2,
RP1-209B5.2, CTD-2014N11.3, RP11-54I5.1, NT5CP1, FABP2, UBBP5, MFSD1P1, AC008759.1, BANF1P1, HSPE1P27, RP11-963H1.1, EIF3KP3, CTC-232P5.4, RP11-297K7.1, HSD3BP4, LRRC72, RPSA2, COX6CP17, CHCHD2P8, RP11-71C5.2, CICP12, HSPE1P25, RPSAP26, AC069213.4, KCNJ9,
RP11-677N16.1, SENP5, CTAG1B, LCMT2, AP000344.4, RP11-553E24.1, RP11-231P20.6, EXOSC3P2, CTB-31N19.4, IL1R1, OR6R2P, PLET1, PRDM12, MAFF, SLC6A6P1, RPL35AP32, RPS15AP16, MTND2P19, RP11-532F6.2, CPLX4, RP11-831H9.11, MTND2P26, AHI1, HNRNPMP1, PCED1CP,
XCL2, RP11-655M14.4, RP3-366N23.4, B3GNT7, CH17-39B16.5, RP11-430L17.1, SRP68P2, AC002310.13, RIBC1, NPM1P19, RPL5P30, DDX18P5, IQCF1, RP1-309K20.6, PRRG3, OR7E21P, MTCO3P44, OR2L8, RP11-74C1.2, ATP5PBP4, UBA52P8, CFAP251, MTND2P32, RP4-560B9.4, SLC10A2,
TRAJ21, SPATA4, TRBV7-5, RP11-23J18.1, CTD-2124B8.2, RP11-616K22.1, RP3-399J4.4, PHB1P15, OR13C1P, COX6CP16, NCALD, ZNF488, NEK8, AC005154.8, RP11-75A9.3, HSPE1P4, KLLN, AC090960.1, RP5-1042K10.12, OR2T1, RP11-566F5.2, WFDC8, RP1-168P16.3, RP11-416L21.2, RP11-697E2.7

Transcription factor: DUX4 (double homeobox 4)
